Organism: Homo sapiens
Source: Harmonizome dataset GeneRIF Biological Term Annotations
Set type: biological term
Association: gene-biological term associations from literature-supported statements describing functions of genes
Measurement: association by literature curation

Genes (37):
ADRA2A, ADRA2B, ADRA2C, AGT, APEX1, BDNF, CACNA1C, CASR, CCR5, CYP4A11, EDN1, F2R, F2RL1, GNB3, HP, HTR1B, HTR2A, KCNMA1, LGALS1, MLYCD, MMP1, NMS, NOS3, NPY, NPY1R,
PLCG1, PPARG, PRKCB, PRKCE, PRKCQ, PTGS2, ROCK1, TBXA2R, TRPC1, TRPV1, UTS2B, UTS2R

Gene list: vasoconstriction
A decrease in the diameter of blood vessels, especially arteries, usually causing an increase in blood pressure. (Gene Ontology, GO_0042310)
